autophagy
Mus musculus, Gene Ontology annotations

The cellular catabolic process in which cells digest cellular materials, such as organelles and other macromolecular constituents, or non-self materials such as intracellular pathogens. Autophagy serves to provide essential nutrients under conditions of cellular stress; or can remodel intracellular structures during cell differentiation.

Identifier: GO:0006914
Parent terms: is a catabolic process; is a process utilizing autophagic mechanism
Child terms with annotated genes: autophagy of mitochondrion (77); macroautophagy (250); microautophagy (23); autophagy of peroxisome (17); chaperone-mediated autophagy (10); protein targeting to vacuole involved in autophagy (17); crinophagy (1)
Aspect: biological process
Evidence codes: IBA biological aspect of ancestor; IDA direct assay; IEA electronic annotation; IGI genetic interaction; IMP mutant phenotype; ISO sequence orthology; ISS sequence or structural similarity; NAS non-traceable author statement; TAS traceable author statement

Genes annotated directly (64):
- Rab24 (RAB24, member RAS oncogene family): involved in, IMP PMID:26325487
- Gusb (glucuronidase, beta): acts upstream of or within, IMP PMID:28872463
- Inhba (inhibin beta-A): involved in, ISO; IEA
- Psen1 (presenilin 1): acts upstream of or within, IMP PMID:15123735
- Smurf1 (SMAD specific E3 ubiquitin protein ligase 1): acts upstream of or within, IMP PMID:37330913
- Nhlrc1 (NHL repeat containing 1): acts upstream of or within, IMP PMID:24914213
- Vps4a (vacuolar protein sorting 4A): involved in, NAS PMID:17428789
- Map1lc3b (microtubule-associated protein 1 light chain 3 beta): involved in, IDA PMID:23629966
- Umod (uromodulin): acts upstream of or within, IMP PMID:28990932
- Atg14 (autophagy related 14): involved in, IMP PMID:19270693; IMP PMID:19270696
- Col6a1 (collagen, type VI, alpha 1): acts upstream of or within, IMP PMID:21037586; IMP PMID:22024752; IMP PMID:26565691
- Naglu (alpha-N-acetylglucosaminidase (Sanfilippo disease IIIB)): acts upstream of or within, IMP PMID:26147524; IMP PMID:26607664
- Scarb2 (scavenger receptor class B, member 2): involved in, IMP PMID:25316793
- Ulk2 (unc-51 like kinase 2): involved in, IMP PMID:18443221; IEA; ISO
- Mfsd8 (major facilitator superfamily domain containing 8): acts upstream of or within, IMP PMID:35087090
- Lyn (Lyn proto-oncogene, Src family tyrosine kinase): acts upstream of or within, IGI with Vps13a PMID:33941276; IMP PMID:33941276
- Becn1 (beclin 1, autophagy related): acts upstream of or within, IDA PMID:12372286; IDA PMID:17589504; IDA (occurs in chondrocyte) PMID:28872463; ISO PMID:28747345 | involved in, IDA PMID:23364696; IDA PMID:23629966; IDA PMID:25891078; IEA; 2 more
- Vmp1 (vacuole membrane protein 1): involved in, IDA PMID:17940279; ISO
- Atg7 (autophagy related 7): acts upstream of or within, IMP (occurs in heart) PMID:15866887; IMP (occurs in liver) PMID:15866887; IMP (occurs in hepatocyte; occurs in liver) PMID:15866887; IMP PMID:16885219; 4 more | involved in, IMP (occurs in bone marrow cell) PMID:20080761; IMP PMID:29937374; ISS; IEA; 1 more
- Gopc (golgi associated PDZ and coiled-coil motif containing): involved in, TAS PMID:12885772
- Atg4b (autophagy related 4B, cysteine peptidase): involved in, IMP PMID:20577052; ISS; ISO
- Hspa8 (heat shock protein family A (Hsp70) member 8): acts upstream of or within, IDA PMID:37767704
- Retreg1 (reticulophagy regulator 1): acts upstream of or within, IDA (occurs in white adipocyte) PMID:31446166
- Atp13a2 (ATPase type 13A2): involved in, IMP PMID:27278822; IEA; ISO
- Rb1cc1 (RB1-inducible coiled-coil 1): acts upstream of or within, IMP PMID:31006538 | involved in, IMP PMID:18443221
- Tcirg1 (T cell, immune regulator 1, ATPase, H+ transporting, lysosomal V0 protein A3): acts upstream of or within, IMP PMID:23908015
- Gimap6 (GTPase, IMAP family member 6): acts upstream of or within, IMP PMID:29718959; IMP PMID:35551368
- Syt11 (synaptotagmin XI): involved in, IMP PMID:27278822; IEA; ISO
- Atg9a (autophagy related 9A): acts upstream of or within, IMP (occurs in fibroblast) PMID:19926846 | involved in, IMP PMID:27587839; IEA
- Sqstm1 (sequestosome 1): involved in, IDA PMID:20173742; IDA PMID:20421418; ISS; IEA; 1 more
- Atg12 (autophagy related 12): acts upstream of or within, TAS PMID:11890701 | involved in, ISO; IEA
- Creg1 (cellular repressor of E1A-stimulated genes 1): acts upstream of or within, IMP PMID:33966596
- Dnm2 (dynamin 2): involved in, ISS; ISO
- Npc1 (NPC intracellular cholesterol transporter 1): acts upstream of or within, ISO PMID:19074461
- Ambra1 (autophagy/beclin 1 regulator 1): acts upstream of or within, IMP PMID:17589504 | involved in, IEA
- Atg4a (autophagy related 4A, cysteine peptidase): involved in, ISS; ISO
- Ulk1 (unc-51 like kinase 1): acts upstream of or within, ISO | involved in, IMP PMID:18443221; IMP PMID:21258367; IEA; ISO
- Drd2 (dopamine receptor D2): involved in, ISO; IEA
- Herc1 (HECT and RLD domain containing E3 ubiquitin protein ligase family member 1): acts upstream of or within, IMP PMID:28237314
- Vps4b (vacuolar protein sorting 4B): involved in, NAS PMID:17428789
- Atg9b (autophagy related 9B): acts upstream of or within, IMP (occurs in hepatocyte) PMID:28740555 | involved in, IEA
- Nrbf2 (nuclear receptor binding factor 2): involved in, IMP PMID:24849286; IEA; IBA
- Epg5 (ectopic P-granules 5 autophagy tethering factor): acts upstream of or within, IMP (occurs in spinal cord motor neuron; occurs in spinal cord) PMID:23479740
- Atg5 (autophagy related 5): involved in, IMP PMID:11266458; IMP (part of cellular response to nitrosative stress) PMID:23878245; IEA; ISS; 1 more
- Uvrag (UV radiation resistance associated gene): acts upstream of or within, IDA (occurs in chondrocyte) PMID:28872463 | involved in, IEA; ISO
- Gba1 (glucosylceramidase beta 1): acts upstream of or within, IMP PMID:23707074 | involved in, IMP PMID:27378698; ISS; IEA; ISO
- Hmga1 (high mobility group AT-hook 1): acts upstream of or within, IDA PMID:32123163
- BC004004 (cDNA sequence BC004004): acts upstream of or within, IMP PMID:35820707
- Srpx (sushi-repeat-containing protein): acts upstream of or within, IMP PMID:19368996
- S100a9 (S100 calcium binding protein A9 (calgranulin B)): involved in, ISS; ISO
- Becn2 (beclin 2): acts upstream of or within, IMP PMID:23954414; ISO PMID:23954414 | involved in, IMP PMID:23954414; IEA; ISO
- Pik3c3 (phosphatidylinositol 3-kinase catalytic subunit type 3): acts upstream of or within, IMP (occurs in chondrocyte) PMID:28872463; ISO PMID:25327288
- Pmp22 (peripheral myelin protein 22): acts upstream of or within, IMP PMID:14627652; IMP PMID:17174099; IMP PMID:25014022
- Lamp2 (lysosomal-associated membrane protein 2): involved in, IMP PMID:12221139
- Atg3 (autophagy related 3): involved in, IMP PMID:18768753; IEA
- Elp6 (elongator acetyltransferase complex subunit 6): acts upstream of or within, IMP PMID:27715390
- Eva1a (eva-1 homolog A, regulator of programmed cell death): acts upstream of or within, IMP PMID:26905199; IMP PMID:28151473 | involved in, IBA
- Bmal1 (basic helix-loop-helix ARNT like 1): acts upstream of or within, IMP PMID:26945058
- Ap5z1 (adaptor-related protein complex 5, zeta 1 subunit): acts upstream of or within, IMP PMID:30930081
- Wdr47 (WD repeat domain 47): acts upstream of or within, IDA PMID:29078390; IMP PMID:29078390
- Vps13a (vacuolar protein sorting 13A): acts upstream of or within, IGI with Lyn PMID:33941276; IMP PMID:33941276; ISO
- Epm2a (epilepsy, progressive myoclonic epilepsy, type 2 gene alpha): acts upstream of or within, IMP PMID:24914213
- Arsa (arylsulfatase A): involved in, ISO; IEA
- Ei24 (etoposide induced 2.4 mRNA): acts upstream of or within, IMP PMID:23074225

Genes annotated directly: involved in, ISO (12):
- Acvr2a (activin receptor IIA)
- Arsb (arylsulfatase B)
- Atg10 (autophagy related 10)
- Drd3 (dopamine receptor D3)
- Gm5849 (predicted gene 5849)
- Itgb4 (integrin beta 4)
- Map1lc3a (microtubule-associated protein 1 light chain 3 alpha)
- Trim12c (tripartite motif-containing 12C)
- Trim30a (tripartite motif-containing 30A)
- Trim30c (tripartite motif-containing 30C)
- Trim30d (tripartite motif-containing 30D)
- Trim5 (tripartite motif-containing 5)

Genes annotated directly: acts upstream of or within, ISO (4):
Igtp Irgm1 Irgm2 Prkaa1

Genes annotated directly: involved in, IEA (9):
- Atg101 (autophagy related 101)
- Atg13 (autophagy related 13)
- Atg2a (autophagy related 2A)
- Atg2b (autophagy related 2B)
- Bcas3 (BCAS3 microtubule associated cell migration factor)
- Chmp3 (charged multivesicular body protein 3)
- Tbc1d5 (TBC1 domain family, member 5)
- Ulk3 (unc-51-like kinase 3)
- Wipi1 (WD repeat domain, phosphoinositide interacting 1)

Genes annotated directly: involved in, IEA; ISO (15):
- Chmp5 (charged multivesicular body protein 5)
- Chmp4c (charged multivesicular body protein 4C)
- Chmp1a (charged multivesicular body protein 1A)
- Chmp7 (charged multivesicular body protein 7)
- Chmp1b (charged multivesicular body protein 1B)
- Trim17 (tripartite motif-containing 17)
- Trp53 (transformation related protein 53)
- Vti1a (vesicle transport through interaction with t-SNAREs 1A)
- Vps51 (VPS51 GARP complex subunit)
- Anxa7 (annexin A7)
- Vps39 (VPS39 HOPS complex subunit)
- Chmp6 (charged multivesicular body protein 6)
- 1600014C10Rik (RIKEN cDNA 1600014C10 gene)
- Chmp2b (charged multivesicular body protein 2B)
- Chmp2a (charged multivesicular body protein 2A)

Genes annotated directly: involved in, ISS; IEA; ISO (9):
- Atg4c (autophagy related 4C, cysteine peptidase)
- Atg4d (autophagy related 4D, cysteine peptidase)
- C9orf72 (C9orf72, member of C9orf72-SMCR8 complex)
- Rab1a (RAB1A, member RAS oncogene family)
- S100a8 (S100 calcium binding protein A8 (calgranulin A))
- Tecpr1 (tectonin beta-propeller repeat containing 1)
- Trappc4 (trafficking protein particle complex 4)
- Vcp (valosin containing protein)
- Wdr45 (WD repeat domain 45)

Shown not to apply (1):
Atg16l2

Complexes and other annotated entities (1):
- VPS4A/B complex: involved in, NAS PMID:17428789

Further genes annotated to more specific terms (197):
9930111J21Rik1 Abi2 Acbd5 Afg2b Ap4m1 Arfip2 Arhgap26 Arl8b Armc3 Ate1 Atg16l1 Atg16l2 Atm Atp2a2 Atp6v0a1 Atp6v0a2 Atp6v0a4 Aup1 Bag3 Bcl2l13 Bnip3 Btrc Calcoco2 Calm1 Calm2
Calm3 Capn10 Cdkn2a Chek2 Cisd2 Clec16a Cln3 Clu Csnk1a1 Ctsd Cul1 Ddrgk1 Dele1 Deptor Diaph3 Dnajc16 Dram1 Eif2ak1 Eif2s1 Elapor1 Elavl1 Emc6 Ep300 F830016B08Rik Fbxl4
Fbxo7 Fundc1 Fundc2 Gaa Gabarap Gabarapl1 Gabarapl2 Gm12185 Gm4841 Gm5431 Hdac10 Hdac6 Iigp1 Irgq Kat5 Kcmf1 Lamtor1 Lgals8 Lmx1b Lrba Lypla1 Mapk3 Mcoln1 Mfn2 Mtor
Myo5a Nbr1 Nipsnap1 Nipsnap2 Nipsnap3a Nipsnap3b Ogt Oma1 Optn Pacs2 Pdcd6ip Pdzd8 Pex10 Pex12 Pex2 Pex5 Phb2 Pik3c2a Pik3c2b Pik3r4 Pink1 Pip4k2a Pip4k2b Pip4k2c Pjvk
Plaa Plekhm1 Plekhm2 Pptc7 Prkn Rab19 Rab1b Rab23 Rab2a Rab2b Rab33a Rab33b Rab39a Rab3gap2 Rab43 Rab7 Rbx1 Retreg2 Retreg3 Rheb Rimoc1 Rnf213 Rps6kb1 Rptor Rraga
Rragc Rubcnl Rufy4 Setd2 Slc25a46 Snap29 Snapin Snf8 Snx14 Snx30 Snx7 Spart Spata18 Spata33 Spg11 Stam Stam2 Stbd1 Sting1 Stub1 Stx12 Stx17 Syk Synpo2 Tex264
Tgtp1 Tgtp2 Timm23 Tmem41b Tmem74 Tom1 Traf6 Trim21 Trim32 Trp53inp1 Trp53inp2 Uba5 Ubac2 Ube3c Ubqln1 Ubqln2 Ubr4 Ubxn6 Ufc1 Ufl1 Ufm1 Usp30 Usp7 Vamp7 Vamp8
Vps11 Vps13c Vps16 Vps18 Vps25 Vps33a Vps37b Vps37c Vps41 Vti1b Wdfy3 Wdr45b Wdr81 Wipi2 Ykt6 Yod1 Zdhhc12 Zdhhc19 Zfp418 Zfyve1 Zfyve26 Zranb1
